# hsa-miR-4428

Organism: Homo sapiens
Source: Harmonizome dataset TargetScan Predicted Nonconserved microRNA Targets
Set type: microRNA
Association: target gene-microRNA associations predicted using nonconserved miRNA seed sequences
Measurement: association by computational motif search

Genes (612):
MESD, IGDCC4, GDF6, ARB2A, AP5M1, LTF, ST8SIA6, COCH, GLT8D2, DNAJC15, ARMS2, MSH4, E2F3, ABCD4, LYSMD2, NPM1, THAP9, SLC17A8, PPIP5K2, EMC1, ERLIN1, ITGAV, FUBP3, BTN2A2, ZNF324,
PUS10, SUDS3, PCGF5, CCL28, OR51E2, MAP10, LRRC27, ANP32E, STX12, RGS18, HEMGN, NR2C2, BRCA2, NFXL1, LCE1E, PLD1, ZNF140, SLC66A1LP, NETO1, SLC23A2, GATM, CRISPLD1, CATSPERT, TPCN2, SHFL,
EYA4, ABCB5, SEC23B, LZTFL1, TMEM80, RNASE11, WDR47, PCDHB16, BCAS1, FAS, CSN3, SH2B3, OOSP2, FRY, CLCA2, EPB41L5, SLC13A3, NGDN, ALDH1A1, DYNC1I2, TLR3, KPNA3, ENPP6, TMPRSS11B, ADGRD1,
SPATS2, ABRAXAS1, SOSTDC1, TMEM185A, RHCE, SCN1A, TTYH3, POLR2C, CRYGB, SPON2, XK, RND3, KIFC2, SLC22A4, ZNF678, EPHB1, WDR41, FHIT, IFT57, TNNI3K, KLF9, RHOG, DHRS2, RPRD1B, MAPK13,
PUS7, MED17, LYVE1, UMOD, ANKRD13A, NCAPD2, DCTN6, GLB1L2, PNPLA4, CELF1, ATP6AP1, CCDC88A, CARD10, SWT1, SRI, NUDT3, ZNF529, CARF, GPX6, FPGT-TNNI3K, UNC45B, RPS10-NUDT3, SPRR2A, SPRR2D, GMFB,
PRELID3B, PTPN13, CSNK1D, ZSCAN32, SUN1, STYK1, SLC8A1, ADAR, UBE2A, AP1AR, PSORS1C2, LAMA4, HEPN1, C6orf62, RRM2B, TMEM123, GABRA6, CTDNEP1, DLAT, FBXO3, VRK1, PBX1, ANAPC13, CEP57, EN1,
CDC40, ZNF18, PARP9, CCM2L, CLN8, RARRES1, HNRNPH2, CD1C, ARL4D, TCF7L2, MRGPRX3, CA14, DIAPH3, FBXO46, INSYN2A, LIN7C, NEIL3, LEPROT, CMC2, ZNF84, PLAC8, HOXA2, KLHL9, LRRC14, MAF,
VPS26C, UBAP2L, TNIK, C18orf54, KRCC1, ZNF445, GRK5, ABCC11, ADSS2, MCCC2, AGPAT3, CPLANE1, RSPO2, CRYGS, ATP8B2, GYS2, CORO2A, ITPR3, PRDM1, ELK4, TPM3, SIAH3, STK4, MRPL19, IL7,
TCEAL9, SLC7A6, NAGK, RAB11FIP2, PABIR1, CHST11, ELL, CAVIN4, TMIGD1, NCOA4, OSTM1, COL14A1, ASF1A, NIFK, SAP18, GSTA4, H1-0, PPIG, GTF2E1, E2F6, CDCA8, ZNF624, GNB3, RUFY2, SCRN3,
TXNRD3, KIF15, CTDSP2, OPHN1, RIGI, BANK1, MATCAP2, MSI2, MAPK9, FANCG, PARD6G, CHD4, NASP, MAGEB1, SMIM9, VAV3, BACH1, GCLM, ICE1, BMS1, BAHD1, COG6, DEFB132, HTR2C, COL4A6,
BCL9, CELF2, GTF2H1, ZNF431, LTBP2, MAPK14, PCYOX1, RGMB, LSM14A, TMEM179, SYT6, C1orf87, TFPI, HEY1, EHD1, NCAM1, LCE2D, PELO, CCDC141, SLC12A1, TLE3, ARHGEF35, ABCA13, MS4A2, ENPEP,
PIGN, H2AZ2, PGLYRP4, ERV3-1, BLNK, PCID2, DESI2, COMMD2, GIMAP1-GIMAP5, TBC1D5, PDPR, CHCHD3, NARS2, KLHDC7A, HEATR5A, PAAF1, PHF12, SYT4, GRIA1, CAPN2, ADGRG7, CADM2, MSANTD1, RPP30, LUC7L,
RAP2C, PROSER1, OLAH, PIK3CG, MAP3K7CL, ESRRG, GIMAP5, RELN, ZNF770, LRP4, KLHL24, AP3D1, CT62, DSG1, NFYC, OLFM2, KIR2DL5A, GPR137C, PRSS35, RBM6, PCDHGB3, IST1, NPHP3, TMEM60, PCDHGA7,
PCDHGA6, PCDHGA11, COPS7A, PCDHGA10, PCDHGA12, ANKRD37, BAG5, PCDHGA4, IGSF11, WWC2, AFAP1L2, MMRN2, TSSK1B, PCDHGC5, DSTN, PCDHGC4, ZNF605, PCDHGC3, PCDHGA5, PCDHGA3, PCDHGA9, NAA11, ETV5, PCDHGB1, ZNF365,
PCDHGB7, PCDHGB4, PCDHGB5, RASGRP4, PCDHGB2, PCDHGA8, PCDHGA1, PCDHGB6, TFAP2C, C19orf12, PCDHGA2, FAM114A2, C5orf24, MARCHF8, CYP7B1, CCDC117, MIS12, PGM1, SERPINB3, GALNT15, KRTAP19-8, MECP2, GJC2, FAM47E, PKLR,
YPEL1, KRTAP6-3, CCNY, WBP2NL, DNAH14, PATE2, GFRA1, IMMP1L, RNF40, SPTB, EXPH5, C12orf43, HAUS3, SNCA, FAM217B, MIR646HG, RDH11, PLEKHA5, TAB3, H2BC21, ZNF396, IKZF4, PHYHIPL, SEC24D, WDR35,
PDE1C, MDFIC, TMOD1, AMD1, NAA50, GAGE1, ENSA, C14orf39, PTK6, ST13, SPN, SEPTIN6, APAF1, CRTC3, GNPDA1, COX16, CACHD1, ESR2, ADAMTS2, TNFAIP3, ARHGEF11, DGCR2, DCAF12, CYP3A4, SKP1,
FIG4, TNFRSF21, AIF1L, MSL1, AP5Z1, MIEF1, SLC30A6, MICU1, POLR3F, CCND1, ZNF783, RBBP9, SYNJ2BP-COX16, VTI1A, KIR2DL5B, CEP170, CCN4, CEP250, GAN, FAM81B, KIAA0825, OBSL1, MLANA, NDP, DUSP18,
ZNF585B, RTKN2, HIVEP2, ARL5A, EIF2AK1, PPA2, SNRPB, PLPPR5, PIGS, TSEN15, FAM234B, GANC, DAB2, GNAT1, SNRNP27, ASB16-AS1, PDIA3, FNDC9, C2CD4C, LIX1L, FOXI1, PRP4K, C9orf72, IL20RA, AGBL4,
SETD3, ECM2, RPL36A-HNRNPH2, TTC31, JOSD1, MESP2, SLC60A2, BAG1, ABCA5, ADAMDEC1, RNF213, FBXL5, SERTM1, RAD21, SLCO1A2, TNFSF4, YWHAZ, COL24A1, SAT1, ACSS1, CCR9, PNKP, SAXO2, TMEM218, CRX,
PIK3C2B, DNAJB6, DYNLT1, L3MBTL4, FAM180A, LHX9, MAGIX, SYBU, PCLO, IRAK4, ATG2B, SEPTIN4, HTR7, OSBPL9, CD55, HERC2, GABRA3, MRE11, FUNDC2, USP46, DLG1, ALDH8A1, UBE3B, ASB4, STRADB,
ATP6V1G2, UFD1, STK10, SLC22A5, STK39, SF1, TMUB2, XYLT1, KANK2, SOX7, GLTP, EGFR, GJA5, ZNF814, KRT26, PCDHB2, EPHA3, AKR1C2, EPHA6, AQP11, GYG1, PPP3R2, SERP1, ZDHHC15, ELF3,
OGDH, FBXO36, RGS7, CSE1L, GOLPH3, ZFAND4, CCDC34, MOBP, NEB, CTDSPL2, TRAT1, GLI3, TMEM165, INA, PSG4, CNP, SBSPON, PRKG2, KLHDC7B, C3orf36, ZC3H4, ACLY, ZNF541, ZKSCAN2, RD3,
ENO4, CGN, CNR1, POLD3, GNAS, CCDC121, SEC14L2, TRIM8, MOB3A, TGFBR1, ZSCAN23, TLR4, ARF4, IRF9, BCAP29, TXN2, SORT1, NLGN4X, BAK1, LMOD3, NT5DC1, TTC38, TARDBP, EFEMP1, SPRYD3,
ARHGEF33, TRIM52, SLC7A1, APOL6, HRG, RASA1, ZNF684, TFAP4, KRTAP4-7, CAMK1G, PPP2CB, SLC16A1

Link: http://www.targetscan.org/cgi-bin/targetscan/vert_70/targetscan.cgi?mirg=hsa-miR-4428
